# regulation of DNA metabolic process

Organism: Macaca mulatta
Source: Gene Ontology annotations
Aspect: biological process
Evidence codes: IEA electronic annotation

Any process that modulates the frequency, rate or extent of the chemical reactions and pathways involving DNA.

Genes annotated directly: involved in, IEA (7):
- ACTR5 (actin related protein 5)
- ACTR8 (actin related protein 8)
- ATR (ATR serine/threonine kinase)
- F6W2A6
- HMGB1 (high mobility group box 1)
- NFRKB (nuclear factor related to kappaB binding protein)
- STN1 (STN1 subunit of CST complex)

Further genes annotated to more specific terms (295):
ABL1, ABRAXAS1, ACD, ACTB, ACTL6A, ACTR2, AGER, AICDA, ANKRD1, ANKRD17, ANKRD66, ARID2, ATAD5, ATM, ATRX, AUNIP, AXIN2, BABAM1, BABAM2, BAZ1A, BLM, BRCA1, BRCC3, BRD8, BRPF3,
C1QBP, CCDC117, CCNA2, CCND2, CCT2, CCT7, CDC7, CDK3, CDK9, CDKN1A, CDT1, CEBPG, CGAS, CHRAC1, CITED1, CIZ1, CREBBP, CTC1, CYREN, DACH1, DBF4, DBF4B, DCP2, DDX11, DEK,
DERPC, DFFA, DFFB, DHX36, DHX9, DMAP1, DSCC1, DYNLL1, DYRK1A, E2F7, E2F8, EGFR, EHMT2, ENPP7, EP300, EP400, EPC1, EPC2, ERCC1, ERCC4, ERCC6, ERCC8, EREG, ESCO1, ESCO2,
EXOSC10, EYA1, EYA2, EYA3, EYA4, FAF1, FAM168A, FANCB, FBH1, FBXO4, FBXO5, FGF10, FIGNL1, FIRRM, FMN2, FOXM1, GLI1, GMNC, GMNN, GNL3, GNL3L, GTPBP4, H1-0, H1-1, H1-10,
H1-2, H1-3, H1-4, H1-5, H1-6, H1-7, H1-8, HDAC10, HDGFL2, HELB, HELQ, HGF, HMCES, HMGA2, HNRNPA1, HNRNPU, HSF1, IL6, ING3, ING4, ING5, INO80, INO80B, INO80C, INO80D,
INO80E, JADE1, JADE2, JADE3, KAT5, KAT7, KHDC3L, KLHL15, KMT5A, KMT5B, KMT5C, LIG3, LOC114678803, MAD2L2, MAGEF1, MAPK1, MAPK3, MBTD1, MCIDAS, MCRS1, MEAF6, METTL4, MGMT, MLH1, MORF4L1,
MORF4L2, MRE11, MRGBP, MRNIP, MSH2, MSH3, MSH6, MYC, NABP2, NAT10, NBN, NIBAN2, NOX4, NPAS2, NUCKS1, NUGGC, OBI1, ORC3, ORC5, PARG, PARN, PARP1, PARP3, PARPBP, PAXIP1,
PCNA, PDGFB, PDGFRB, PDS5A, PELI1, PIAS4, PIF1, PLK1, PML, PMS2, PNKP, POLE3, POLQ, POT1, PPP1R10, PPP4C, PPP4R3A, PPP4R3B, PRKCD, PRKCG, PRKD2, PRKDC, PRMT1, RAD17, RAD50,
RAD51, RAD51AP1, RADX, RBBP6, REDIC1, RIF1, RNF126, RNF168, RNF169, RNF8, RPA2, RPS3, RTEL1, RUVBL1, RUVBL2, SENP3, SETD2, SETD7, SETMAR, SGF29, SHLD1, SHLD2, SIRT1, SIRT6, SIRT7,
SKP2, SLC15A4, SLC25A16, SLF1, SLF2, SLX1A, SLX4, SMARCA5, SMARCAD1, SMC3, SMCHD1, SMG1, SMG5, SMG6, SMOC2, SOX7, SPIDR, SPIRE1, SPIRE2, SSBP1, STOX1, SUB1, SUPT6H, TERF1, TERF2,
TERF2IP, TEX15, TFPT, TFRC, TGFB1, TICRR, TIMELESS, TINF2, TIPIN, TMEM161A, TNFSF12, TNFSF13, TNKS, TNKS2, TP53, TP53BP1, TRIM28, TRIM72, TSPYL2, UBE2N, UBE2V2, UBQLN4, UCHL3, UCHL5, UIMC1,
UPF1, USP1, USP37, USP51, VPS72, WAPL, WAS, WDR48, WHR1, WRAP53, WRN, WRNIP1, XRCC1, XRCC5, YEATS4, YLPM1, YY1, ZBTB38, ZNF346, ZNF365

Identifier: GO:0051052
Synonyms: regulation of DNA metabolism
Parent terms: is a regulation of nucleobase-containing compound metabolic process; is a regulation of macromolecule metabolic process
Regulates: regulates DNA metabolic process
Child terms with annotated genes: regulation of DNA recombination (105); regulation of DNA replication (81); regulation of DNA repair (152); regulation of telomere maintenance (61); negative regulation of DNA metabolic process (98); positive regulation of DNA metabolic process (166); regulation of DNA strand elongation (16); regulation of strand invasion (1); regulation of DNA strand resection involved in replication fork processing (2); regulation of mitochondrial DNA metabolic process (4); regulation of DNA catabolic process (3); regulation of DNA double-strand break processing (1); regulation of DNA biosynthetic process (43)
